Organism: Homo sapiens
Source: Harmonizome dataset GO Cellular Component Annotations 2015
Set type: cellular component

Genes (12):
- TDRD6 (tudor domain containing 6)
- EIF4E (eukaryotic translation initiation factor 4E)
- PIWIL1 (piwi like RNA-mediated gene silencing 1)
- BMAL1 (basic helix-loop-helix ARNT like 1)
- TDRD5 (tudor domain containing 5)
- CLOCK (clock circadian regulator)
- MAEL (maelstrom spermatogenic transposon silencer)
- DDX25 (DEAD-box helicase 25)
- TDRD1 (tudor domain containing 1)
- TDRD7 (tudor domain containing 7)
- PIWIL2 (piwi like RNA-mediated gene silencing 2)
- DDX4 (DEAD-box helicase 4)

Set: chromatoid body
A ribonucleoprotein complex found in the cytoplasm of male germ cells, composed of exceedingly thin filaments that are consolidated into a compact mass or into dense strands of varying thickness that branch to form an irregular network. Contains mRNAs, miRNAs, and protein components involved in miRNA processing (such as Argonaute proteins and the endonuclease Dicer) and in RNA decay (such as the decapping enzyme DCP1a and GW182). (Gene Ontology, GO_0033391)
Link: http://amigo.geneontology.org/amigo/term/GO:0033391
